Alpha 6 beta 4 signaling
Homo sapiens, Harmonizome dataset WikiPathways Pathways 2024

Link: https://www.wikipathways.org/pathways/WP244.html
Set type: pathway
Association: protein-pathway associations from curated pathways
Measurement: association by literature curation

Genes (33):
AKT1, EIF4EBP1, GAB1, GRB2, HRAS, IRS1, IRS2, ITGA6, ITGB4, LAMA1, LAMA2, LAMA3, LAMA5, LAMB1, LAMB2, LAMB3, LAMC1, LAMC2, MAPK1, MAPK14, MAPK3, MTOR, PIK3R1, PIK3R2, PRKCA,
PRKCD, PTK2, PTPN11, RAC1, RHOA, SHC1, SOS1, SRC
